# RING1 (ring finger protein 1) (part 3 of 9)

Organism: Homo sapiens
Source: GTRD 20.06
Method: at least one ChIP-seq meta-cluster of the factor in the promoter, -1000 to +100 bp from the transcription start site

Bound genes, continued:
ENSG00000124224, ENSG00000124593, ENSG00000125385, ENSG00000125514, ENSG00000128438, ENSG00000130703, ENSG00000132204, ENSG00000132832, ENSG00000133475, ENSG00000133808, ENSG00000133961, ENSG00000136315, ENSG00000137843, ENSG00000139323, ENSG00000140650, ENSG00000141858, ENSG00000141979, ENSG00000144158, ENSG00000144455, ENSG00000145075, ENSG00000145835, ENSG00000145979, ENSG00000146521, ENSG00000148362, ENSG00000149557,
ENSG00000151067, ENSG00000151327, ENSG00000151611, ENSG00000154874, ENSG00000156273, ENSG00000157021, ENSG00000157306, ENSG00000158169, ENSG00000158482, ENSG00000158747, ENSG00000159216, ENSG00000159239, ENSG00000159712, ENSG00000162685, ENSG00000162840, ENSG00000163156, ENSG00000163602, ENSG00000164053, ENSG00000164393, ENSG00000165121, ENSG00000166272, ENSG00000166848, ENSG00000167774, ENSG00000167807, ENSG00000168630,
ENSG00000168746, ENSG00000168852, ENSG00000169075, ENSG00000169093, ENSG00000169253, ENSG00000170919, ENSG00000171570, ENSG00000172014, ENSG00000172971, ENSG00000172974, ENSG00000174680, ENSG00000174840, ENSG00000175170, ENSG00000175741, ENSG00000175779, ENSG00000176043, ENSG00000176124, ENSG00000176183, ENSG00000176222, ENSG00000176659, ENSG00000176700, ENSG00000176912, ENSG00000177337, ENSG00000177418, ENSG00000177738,
ENSG00000177770, ENSG00000177776, ENSG00000177822, ENSG00000177855, ENSG00000178458, ENSG00000178636, ENSG00000178836, ENSG00000178882, ENSG00000179038, ENSG00000179141, ENSG00000179277, ENSG00000179362, ENSG00000179899, ENSG00000180071, ENSG00000180105, ENSG00000180172, ENSG00000180385, ENSG00000180581, ENSG00000180610, ENSG00000180867, ENSG00000181101, ENSG00000181135, ENSG00000181222, ENSG00000181227, ENSG00000181355,
ENSG00000181511, ENSG00000181741, ENSG00000182057, ENSG00000182109, ENSG00000182230, ENSG00000182257, ENSG00000182351, ENSG00000182625, ENSG00000182814, ENSG00000182921, ENSG00000182965, ENSG00000183022, ENSG00000183055, ENSG00000183148, ENSG00000183239, ENSG00000183308, ENSG00000183514, ENSG00000183586, ENSG00000183674, ENSG00000183688, ENSG00000184012, ENSG00000184188, ENSG00000184220, ENSG00000184523, ENSG00000184612,
ENSG00000185041, ENSG00000185074, ENSG00000185168, ENSG00000185834, ENSG00000185960, ENSG00000186047, ENSG00000186184, ENSG00000186301, ENSG00000186369, ENSG00000186704, ENSG00000186743, ENSG00000187172, ENSG00000187536, ENSG00000187695, ENSG00000187812, ENSG00000187988, ENSG00000188002, ENSG00000188086, ENSG00000188185, ENSG00000188280, ENSG00000188314, ENSG00000188365, ENSG00000188646, ENSG00000188801, ENSG00000188831,
ENSG00000188850, ENSG00000188985, ENSG00000196096, ENSG00000196295, ENSG00000196301, ENSG00000196433, ENSG00000196605, ENSG00000196951, ENSG00000197099, ENSG00000197182, ENSG00000197214, ENSG00000197364, ENSG00000197445, ENSG00000197536, ENSG00000197670, ENSG00000197692, ENSG00000197912, ENSG00000197943, ENSG00000198211, ENSG00000198454, ENSG00000198526, ENSG00000198618, ENSG00000198788, ENSG00000198948, ENSG00000199319,
ENSG00000199415, ENSG00000199420, ENSG00000199831, ENSG00000199880, ENSG00000199883, ENSG00000199975, ENSG00000200091, ENSG00000200243, ENSG00000200312, ENSG00000200488, ENSG00000200649, ENSG00000200783, ENSG00000200966, ENSG00000201010, ENSG00000201066, ENSG00000201423, ENSG00000201428, ENSG00000201510, ENSG00000201600, ENSG00000202217, ENSG00000202360, ENSG00000202415, ENSG00000202512, ENSG00000203321, ENSG00000203363,
ENSG00000203397, ENSG00000203414, ENSG00000203441, ENSG00000203546, ENSG00000203647, ENSG00000203706, ENSG00000203761, ENSG00000203804, ENSG00000204003, ENSG00000204053, ENSG00000204183, ENSG00000204196, ENSG00000204352, ENSG00000204422, ENSG00000204429, ENSG00000204434, ENSG00000204529, ENSG00000204584, ENSG00000204652, ENSG00000204709, ENSG00000204860, ENSG00000204872, ENSG00000204894, ENSG00000205105, ENSG00000205215,
ENSG00000205266, ENSG00000205360, ENSG00000205361, ENSG00000205424, ENSG00000205464, ENSG00000205579, ENSG00000205622, ENSG00000205716, ENSG00000206120, ENSG00000206144, ENSG00000206145, ENSG00000206702, ENSG00000206828, ENSG00000211673, ENSG00000211674, ENSG00000211676, ENSG00000212127, ENSG00000212743, ENSG00000212769, ENSG00000212789, ENSG00000212978, ENSG00000213003, ENSG00000213016, ENSG00000213025, ENSG00000213028,
ENSG00000213036, ENSG00000213050, ENSG00000213061, ENSG00000213073, ENSG00000213076, ENSG00000213078, ENSG00000213080, ENSG00000213087, ENSG00000213118, ENSG00000213126, ENSG00000213149, ENSG00000213159, ENSG00000213160, ENSG00000213170, ENSG00000213189, ENSG00000213201, ENSG00000213205, ENSG00000213209, ENSG00000213228, ENSG00000213232, ENSG00000213234, ENSG00000213236, ENSG00000213237, ENSG00000213247, ENSG00000213277,
ENSG00000213328, ENSG00000213332, ENSG00000213344, ENSG00000213368, ENSG00000213376, ENSG00000213409, ENSG00000213430, ENSG00000213433, ENSG00000213438, ENSG00000213452, ENSG00000213453, ENSG00000213483, ENSG00000213513, ENSG00000213525, ENSG00000213530, ENSG00000213549, ENSG00000213560, ENSG00000213601, ENSG00000213604, ENSG00000213605, ENSG00000213612, ENSG00000213630, ENSG00000213644, ENSG00000213650, ENSG00000213667,
ENSG00000213673, ENSG00000213683, ENSG00000213703, ENSG00000213707, ENSG00000213713, ENSG00000213721, ENSG00000213731, ENSG00000213761, ENSG00000213763, ENSG00000213785, ENSG00000213786, ENSG00000213790, ENSG00000213816, ENSG00000213866, ENSG00000213885, ENSG00000213904, ENSG00000213956, ENSG00000213962, ENSG00000213964, ENSG00000213987, ENSG00000214009, ENSG00000214041, ENSG00000214077, ENSG00000214132, ENSG00000214145,
ENSG00000214190, ENSG00000214200, ENSG00000214210, ENSG00000214264, ENSG00000214266, ENSG00000214269, ENSG00000214281, ENSG00000214286, ENSG00000214297, ENSG00000214301, ENSG00000214369, ENSG00000214433, ENSG00000214533, ENSG00000214546, ENSG00000214559, ENSG00000214578, ENSG00000214584, ENSG00000214593, ENSG00000214657, ENSG00000214695, ENSG00000214743, ENSG00000214796, ENSG00000214807, ENSG00000214815, ENSG00000214826,
ENSG00000214867, ENSG00000214869, ENSG00000214888, ENSG00000214890, ENSG00000214900, ENSG00000214904, ENSG00000214976, ENSG00000215057, ENSG00000215067, ENSG00000215154, ENSG00000215156, ENSG00000215158, ENSG00000215165, ENSG00000215177, ENSG00000215184, ENSG00000215198, ENSG00000215199, ENSG00000215283, ENSG00000215288, ENSG00000215311, ENSG00000215317, ENSG00000215326, ENSG00000215349, ENSG00000215353, ENSG00000215368,
ENSG00000215369, ENSG00000215380, ENSG00000215398, ENSG00000215440, ENSG00000215447, ENSG00000215448, ENSG00000215452, ENSG00000215477, ENSG00000215483, ENSG00000215486, ENSG00000215493, ENSG00000215512, ENSG00000215546, ENSG00000215720, ENSG00000215790, ENSG00000215802, ENSG00000215838, ENSG00000215840, ENSG00000215873, ENSG00000215878, ENSG00000215905, ENSG00000215909, ENSG00000216412, ENSG00000216439, ENSG00000216523,
ENSG00000216621, ENSG00000216657, ENSG00000216687, ENSG00000216710, ENSG00000216721, ENSG00000216723, ENSG00000216775, ENSG00000216813, ENSG00000217094, ENSG00000217178, ENSG00000217314, ENSG00000217330, ENSG00000217372, ENSG00000217408, ENSG00000217416, ENSG00000217566, ENSG00000217643, ENSG00000217746, ENSG00000217783, ENSG00000217801, ENSG00000217805, ENSG00000217825, ENSG00000217862, ENSG00000218018, ENSG00000218027,
ENSG00000218029, ENSG00000218048, ENSG00000218073, ENSG00000218125, ENSG00000218175, ENSG00000218180, ENSG00000218189, ENSG00000218226, ENSG00000218283, ENSG00000218300, ENSG00000218350, ENSG00000218363, ENSG00000218418, ENSG00000218459, ENSG00000218475, ENSG00000218586, ENSG00000218749, ENSG00000218803, ENSG00000218868, ENSG00000218890, ENSG00000218980, ENSG00000219039, ENSG00000219088, ENSG00000219294, ENSG00000219314,
ENSG00000219529, ENSG00000219565, ENSG00000219575, ENSG00000219681, ENSG00000219682, ENSG00000219891, ENSG00000219926, ENSG00000219928, ENSG00000219993, ENSG00000220139, ENSG00000220157, ENSG00000220267, ENSG00000220370, ENSG00000220483, ENSG00000220515, ENSG00000220583, ENSG00000220635, ENSG00000220734, ENSG00000220908, ENSG00000221031, ENSG00000221571, ENSG00000221753, ENSG00000221891, ENSG00000221961, ENSG00000221990,
ENSG00000222438, ENSG00000222604, ENSG00000222974, ENSG00000223006, ENSG00000223117, ENSG00000223349, ENSG00000223436, ENSG00000223455, ENSG00000223473, ENSG00000223475, ENSG00000223476, ENSG00000223488, ENSG00000223495, ENSG00000223503, ENSG00000223539, ENSG00000223559, ENSG00000223595, ENSG00000223599, ENSG00000223635, ENSG00000223646, ENSG00000223653, ENSG00000223657, ENSG00000223734, ENSG00000223741, ENSG00000223745,
ENSG00000223749, ENSG00000223768, ENSG00000223791, ENSG00000223799, ENSG00000223825, ENSG00000223836, ENSG00000223841, ENSG00000223890, ENSG00000223896, ENSG00000223897, ENSG00000223935, ENSG00000223965, ENSG00000223986, ENSG00000223993, ENSG00000224001, ENSG00000224027, ENSG00000224032, ENSG00000224040, ENSG00000224043, ENSG00000224067, ENSG00000224078, ENSG00000224080, ENSG00000224086, ENSG00000224093, ENSG00000224097,
ENSG00000224110, ENSG00000224149, ENSG00000224160, ENSG00000224172, ENSG00000224185, ENSG00000224187, ENSG00000224195, ENSG00000224232, ENSG00000224260, ENSG00000224273, ENSG00000224309, ENSG00000224311, ENSG00000224312, ENSG00000224321, ENSG00000224324, ENSG00000224341, ENSG00000224358, ENSG00000224361, ENSG00000224366, ENSG00000224388, ENSG00000224412, ENSG00000224418, ENSG00000224426, ENSG00000224441, ENSG00000224447,
ENSG00000224448, ENSG00000224458, ENSG00000224460, ENSG00000224467, ENSG00000224476, ENSG00000224486, ENSG00000224505, ENSG00000224543, ENSG00000224555, ENSG00000224604, ENSG00000224614, ENSG00000224616, ENSG00000224620, ENSG00000224629, ENSG00000224637, ENSG00000224680, ENSG00000224689, ENSG00000224700, ENSG00000224713, ENSG00000224725, ENSG00000224727, ENSG00000224730, ENSG00000224758, ENSG00000224761, ENSG00000224764,
ENSG00000224769, ENSG00000224786, ENSG00000224820, ENSG00000224825, ENSG00000224829, ENSG00000224854, ENSG00000224861, ENSG00000224864, ENSG00000224887, ENSG00000224896, ENSG00000224897, ENSG00000224906, ENSG00000224936, ENSG00000224943, ENSG00000224948, ENSG00000224962, ENSG00000224971, ENSG00000224987, ENSG00000224988, ENSG00000225014, ENSG00000225122, ENSG00000225123, ENSG00000225138, ENSG00000225155, ENSG00000225173,
ENSG00000225194, ENSG00000225205, ENSG00000225216, ENSG00000225221, ENSG00000225226, ENSG00000225240, ENSG00000225259, ENSG00000225264, ENSG00000225282, ENSG00000225292, ENSG00000225293, ENSG00000225302, ENSG00000225329, ENSG00000225345, ENSG00000225347, ENSG00000225355, ENSG00000225358, ENSG00000225360, ENSG00000225385, ENSG00000225392, ENSG00000225398, ENSG00000225402, ENSG00000225413, ENSG00000225415, ENSG00000225416,
ENSG00000225422, ENSG00000225446, ENSG00000225447, ENSG00000225448, ENSG00000225463, ENSG00000225506, ENSG00000225511, ENSG00000225513, ENSG00000225521, ENSG00000225522, ENSG00000225531, ENSG00000225574, ENSG00000225603, ENSG00000225638, ENSG00000225640, ENSG00000225661, ENSG00000225673, ENSG00000225675, ENSG00000225681, ENSG00000225685, ENSG00000225690, ENSG00000225719, ENSG00000225727, ENSG00000225728, ENSG00000225741,
ENSG00000225742, ENSG00000225745, ENSG00000225746, ENSG00000225770, ENSG00000225797, ENSG00000225807, ENSG00000225813, ENSG00000225827, ENSG00000225842, ENSG00000225850, ENSG00000225857, ENSG00000225864, ENSG00000225871, ENSG00000225879, ENSG00000225880, ENSG00000225905, ENSG00000225914, ENSG00000225938, ENSG00000225940, ENSG00000225947, ENSG00000225975, ENSG00000225979, ENSG00000225992, ENSG00000226016, ENSG00000226020,
ENSG00000226025, ENSG00000226028, ENSG00000226036, ENSG00000226038, ENSG00000226040, ENSG00000226041, ENSG00000226043, ENSG00000226045, ENSG00000226054, ENSG00000226055, ENSG00000226068, ENSG00000226098, ENSG00000226142, ENSG00000226148, ENSG00000226160, ENSG00000226183, ENSG00000226186, ENSG00000226188, ENSG00000226212, ENSG00000226220, ENSG00000226226, ENSG00000226253, ENSG00000226284, ENSG00000226301, ENSG00000226314,
ENSG00000226329, ENSG00000226386, ENSG00000226389, ENSG00000226400, ENSG00000226411, ENSG00000226419, ENSG00000226425, ENSG00000226427, ENSG00000226435, ENSG00000226465, ENSG00000226507, ENSG00000226510, ENSG00000226557, ENSG00000226558, ENSG00000226570, ENSG00000226592, ENSG00000226604, ENSG00000226608, ENSG00000226632, ENSG00000226641, ENSG00000226652, ENSG00000226659, ENSG00000226664, ENSG00000226666, ENSG00000226668,
ENSG00000226677, ENSG00000226693, ENSG00000226695, ENSG00000226747, ENSG00000226756, ENSG00000226767, ENSG00000226779, ENSG00000226783, ENSG00000226790, ENSG00000226803, ENSG00000226819, ENSG00000226853, ENSG00000226859, ENSG00000226862, ENSG00000226886, ENSG00000226900, ENSG00000226912, ENSG00000226944, ENSG00000226954, ENSG00000226961, ENSG00000226967, ENSG00000226972, ENSG00000226976, ENSG00000226977, ENSG00000226981,
ENSG00000227002, ENSG00000227014, ENSG00000227018, ENSG00000227028, ENSG00000227036, ENSG00000227054, ENSG00000227069, ENSG00000227072, ENSG00000227073, ENSG00000227077, ENSG00000227080, ENSG00000227087, ENSG00000227097, ENSG00000227110, ENSG00000227123, ENSG00000227141, ENSG00000227175, ENSG00000227195, ENSG00000227201, ENSG00000227203, ENSG00000227205, ENSG00000227212, ENSG00000227236, ENSG00000227255, ENSG00000227257,
ENSG00000227262, ENSG00000227295, ENSG00000227313, ENSG00000227352, ENSG00000227358, ENSG00000227363, ENSG00000227370, ENSG00000227376, ENSG00000227382, ENSG00000227397, ENSG00000227438, ENSG00000227482, ENSG00000227487, ENSG00000227491, ENSG00000227492, ENSG00000227508, ENSG00000227513, ENSG00000227537, ENSG00000227540, ENSG00000227543, ENSG00000227568, ENSG00000227585, ENSG00000227615, ENSG00000227625, ENSG00000227638,
ENSG00000227660, ENSG00000227685, ENSG00000227702, ENSG00000227709, ENSG00000227713, ENSG00000227718, ENSG00000227725, ENSG00000227742, ENSG00000227747, ENSG00000227758, ENSG00000227766, ENSG00000227773, ENSG00000227775, ENSG00000227799, ENSG00000227803, ENSG00000227836, ENSG00000227857, ENSG00000227905, ENSG00000227910, ENSG00000227953, ENSG00000227959, ENSG00000227962, ENSG00000227968, ENSG00000228044, ENSG00000228045,
ENSG00000228055, ENSG00000228065, ENSG00000228067, ENSG00000228076, ENSG00000228078, ENSG00000228122, ENSG00000228132, ENSG00000228144, ENSG00000228146, ENSG00000228174, ENSG00000228175, ENSG00000228184, ENSG00000228196, ENSG00000228218, ENSG00000228238, ENSG00000228259, ENSG00000228262, ENSG00000228265, ENSG00000228274, ENSG00000228283, ENSG00000228293, ENSG00000228305, ENSG00000228318, ENSG00000228323, ENSG00000228340,
ENSG00000228350, ENSG00000228366, ENSG00000228380, ENSG00000228398, ENSG00000228404, ENSG00000228407, ENSG00000228420, ENSG00000228430, ENSG00000228432, ENSG00000228445, ENSG00000228446, ENSG00000228481, ENSG00000228485, ENSG00000228510, ENSG00000228522, ENSG00000228525, ENSG00000228585, ENSG00000228613, ENSG00000228624, ENSG00000228683, ENSG00000228702, ENSG00000228704, ENSG00000228709, ENSG00000228711, ENSG00000228755,
ENSG00000228782, ENSG00000228791, ENSG00000228801, ENSG00000228804, ENSG00000228816, ENSG00000228829, ENSG00000228839, ENSG00000228848, ENSG00000228901, ENSG00000228903, ENSG00000228917, ENSG00000228948, ENSG00000228953, ENSG00000228957, ENSG00000228958, ENSG00000228966, ENSG00000228974, ENSG00000229020, ENSG00000229023, ENSG00000229037, ENSG00000229046, ENSG00000229068, ENSG00000229081, ENSG00000229107, ENSG00000229118,
ENSG00000229161, ENSG00000229167, ENSG00000229173, ENSG00000229182, ENSG00000229186, ENSG00000229211, ENSG00000229220, ENSG00000229221, ENSG00000229237, ENSG00000229256, ENSG00000229291, ENSG00000229325, ENSG00000229338, ENSG00000229345, ENSG00000229357, ENSG00000229358, ENSG00000229365, ENSG00000229367, ENSG00000229386, ENSG00000229388, ENSG00000229401, ENSG00000229407, ENSG00000229413, ENSG00000229435, ENSG00000229436,
ENSG00000229455, ENSG00000229462, ENSG00000229473, ENSG00000229497, ENSG00000229498, ENSG00000229511, ENSG00000229530, ENSG00000229539, ENSG00000229550, ENSG00000229559, ENSG00000229582, ENSG00000229590, ENSG00000229593, ENSG00000229658, ENSG00000229666, ENSG00000229672, ENSG00000229703, ENSG00000229704, ENSG00000229738, ENSG00000229758, ENSG00000229766, ENSG00000229782, ENSG00000229785, ENSG00000229792, ENSG00000229816,
ENSG00000229857, ENSG00000229862, ENSG00000229931, ENSG00000229947, ENSG00000229948, ENSG00000229961, ENSG00000229970, ENSG00000229989, ENSG00000230003, ENSG00000230021, ENSG00000230022, ENSG00000230026, ENSG00000230043, ENSG00000230046, ENSG00000230067, ENSG00000230084, ENSG00000230091, ENSG00000230097, ENSG00000230121, ENSG00000230124, ENSG00000230132, ENSG00000230138, ENSG00000230140, ENSG00000230142, ENSG00000230154,
ENSG00000230161, ENSG00000230182, ENSG00000230184, ENSG00000230185, ENSG00000230191, ENSG00000230204, ENSG00000230243, ENSG00000230244, ENSG00000230258, ENSG00000230290, ENSG00000230294, ENSG00000230323, ENSG00000230330, ENSG00000230373, ENSG00000230398, ENSG00000230409, ENSG00000230438, ENSG00000230444, ENSG00000230450, ENSG00000230457, ENSG00000230481, ENSG00000230521, ENSG00000230530, ENSG00000230555, ENSG00000230558,
ENSG00000230562, ENSG00000230564, ENSG00000230570, ENSG00000230571, ENSG00000230614, ENSG00000230618, ENSG00000230641, ENSG00000230658, ENSG00000230665, ENSG00000230682, ENSG00000230690, ENSG00000230695, ENSG00000230756, ENSG00000230769, ENSG00000230789, ENSG00000230832, ENSG00000230845, ENSG00000230882, ENSG00000230929, ENSG00000230952, ENSG00000230955, ENSG00000230965, ENSG00000230980, ENSG00000230994, ENSG00000231027,
ENSG00000231031, ENSG00000231032, ENSG00000231034, ENSG00000231072, ENSG00000231084, ENSG00000231095, ENSG00000231130, ENSG00000231160, ENSG00000231169, ENSG00000231170, ENSG00000231188, ENSG00000231228, ENSG00000231231, ENSG00000231245, ENSG00000231264, ENSG00000231265, ENSG00000231280, ENSG00000231293, ENSG00000231294, ENSG00000231304, ENSG00000231313, ENSG00000231345, ENSG00000231381, ENSG00000231398, ENSG00000231424,
ENSG00000231441, ENSG00000231445, ENSG00000231466, ENSG00000231470, ENSG00000231480, ENSG00000231503, ENSG00000231516, ENSG00000231525, ENSG00000231531, ENSG00000231534, ENSG00000231546, ENSG00000231550, ENSG00000231561, ENSG00000231565, ENSG00000231569, ENSG00000231584, ENSG00000231585, ENSG00000231588, ENSG00000231625, ENSG00000231643, ENSG00000231655, ENSG00000231668, ENSG00000231675, ENSG00000231703, ENSG00000231711,
ENSG00000231715, ENSG00000231726, ENSG00000231743, ENSG00000231764, ENSG00000231770, ENSG00000231793, ENSG00000231799, ENSG00000231802, ENSG00000231808, ENSG00000231840, ENSG00000231856, ENSG00000231884, ENSG00000231888, ENSG00000231909, ENSG00000231916, ENSG00000231920, ENSG00000231956, ENSG00000231980, ENSG00000231991, ENSG00000232022, ENSG00000232044, ENSG00000232059, ENSG00000232063, ENSG00000232065, ENSG00000232081,
ENSG00000232097, ENSG00000232104, ENSG00000232115, ENSG00000232144, ENSG00000232174, ENSG00000232185, ENSG00000232187, ENSG00000232202, ENSG00000232208, ENSG00000232260, ENSG00000232265, ENSG00000232273, ENSG00000232281, ENSG00000232298, ENSG00000232332, ENSG00000232354, ENSG00000232380, ENSG00000232389, ENSG00000232406, ENSG00000232454, ENSG00000232480, ENSG00000232486, ENSG00000232491, ENSG00000232504, ENSG00000232518,
ENSG00000232553, ENSG00000232605, ENSG00000232610, ENSG00000232675, ENSG00000232687, ENSG00000232702, ENSG00000232709, ENSG00000232727, ENSG00000232736, ENSG00000232750, ENSG00000232783, ENSG00000232789, ENSG00000232793, ENSG00000232815, ENSG00000232823, ENSG00000232824, ENSG00000232835, ENSG00000232875, ENSG00000232879, ENSG00000232882, ENSG00000232896, ENSG00000232903, ENSG00000232908, ENSG00000232909, ENSG00000232912,
ENSG00000232917, ENSG00000232925, ENSG00000232943, ENSG00000232947, ENSG00000232963, ENSG00000232970, ENSG00000232979, ENSG00000232999, ENSG00000233013, ENSG00000233021, ENSG00000233038, ENSG00000233058, ENSG00000233070, ENSG00000233073, ENSG00000233098, ENSG00000233108, ENSG00000233109, ENSG00000233133, ENSG00000233170, ENSG00000233183, ENSG00000233203, ENSG00000233225, ENSG00000233246, ENSG00000233268, ENSG00000233328,
ENSG00000233352, ENSG00000233383, ENSG00000233396, ENSG00000233437, ENSG00000233438, ENSG00000233442, ENSG00000233454, ENSG00000233455, ENSG00000233480, ENSG00000233483, ENSG00000233487, ENSG00000233509, ENSG00000233526, ENSG00000233529, ENSG00000233531, ENSG00000233541, ENSG00000233547, ENSG00000233551, ENSG00000233588, ENSG00000233609, ENSG00000233639, ENSG00000233644, ENSG00000233656, ENSG00000233672, ENSG00000233691,
ENSG00000233711, ENSG00000233713, ENSG00000233716, ENSG00000233717, ENSG00000233723, ENSG00000233737, ENSG00000233751, ENSG00000233766, ENSG00000233778, ENSG00000233792, ENSG00000233797, ENSG00000233806, ENSG00000233830, ENSG00000233836, ENSG00000233848, ENSG00000233872, ENSG00000233885, ENSG00000233891, ENSG00000233902, ENSG00000233915, ENSG00000233933, ENSG00000233974, ENSG00000233975, ENSG00000233998, ENSG00000234008,
ENSG00000234016, ENSG00000234025, ENSG00000234026, ENSG00000234041, ENSG00000234042, ENSG00000234043, ENSG00000234076, ENSG00000234091, ENSG00000234102, ENSG00000234107, ENSG00000234108, ENSG00000234115, ENSG00000234122, ENSG00000234159, ENSG00000234189, ENSG00000234233, ENSG00000234259, ENSG00000234261, ENSG00000234262, ENSG00000234279, ENSG00000234283, ENSG00000234311, ENSG00000234323, ENSG00000234336, ENSG00000234337,
ENSG00000234338, ENSG00000234350, ENSG00000234352, ENSG00000234367, ENSG00000234373, ENSG00000234382, ENSG00000234393, ENSG00000234398, ENSG00000234402, ENSG00000234457, ENSG00000234476, ENSG00000234494, ENSG00000234502, ENSG00000234509, ENSG00000234515, ENSG00000234535, ENSG00000234569, ENSG00000234575, ENSG00000234607, ENSG00000234624, ENSG00000234627, ENSG00000234629, ENSG00000234647, ENSG00000234648, ENSG00000234664,
ENSG00000234678, ENSG00000234680, ENSG00000234683, ENSG00000234685, ENSG00000234690, ENSG00000234695, ENSG00000234699, ENSG00000234703, ENSG00000234709, ENSG00000234721, ENSG00000234761, ENSG00000234770, ENSG00000234773, ENSG00000234775, ENSG00000234782, ENSG00000234800, ENSG00000234811, ENSG00000234816, ENSG00000234819, ENSG00000234863, ENSG00000234872, ENSG00000234896, ENSG00000234907, ENSG00000234911, ENSG00000234922,
ENSG00000234927, ENSG00000234928, ENSG00000234946, ENSG00000234961, ENSG00000234962, ENSG00000234964, ENSG00000234983, ENSG00000235009, ENSG00000235010, ENSG00000235015, ENSG00000235020, ENSG00000235021, ENSG00000235032, ENSG00000235035, ENSG00000235036, ENSG00000235042, ENSG00000235058, ENSG00000235062, ENSG00000235064, ENSG00000235069, ENSG00000235072, ENSG00000235079, ENSG00000235082, ENSG00000235084, ENSG00000235095,
ENSG00000235101, ENSG00000235108, ENSG00000235121, ENSG00000235129, ENSG00000235159, ENSG00000235189, ENSG00000235200, ENSG00000235214, ENSG00000235238, ENSG00000235267, ENSG00000235278, ENSG00000235282, ENSG00000235290, ENSG00000235297, ENSG00000235298, ENSG00000235303, ENSG00000235323, ENSG00000235354, ENSG00000235363, ENSG00000235411, ENSG00000235415, ENSG00000235420, ENSG00000235424, ENSG00000235449, ENSG00000235454,
ENSG00000235489, ENSG00000235500, ENSG00000235501, ENSG00000235522, ENSG00000235525, ENSG00000235534, ENSG00000235554, ENSG00000235571, ENSG00000235581, ENSG00000235586, ENSG00000235616, ENSG00000235645, ENSG00000235647, ENSG00000235655, ENSG00000235665, ENSG00000235672, ENSG00000235674, ENSG00000235734, ENSG00000235746, ENSG00000235748, ENSG00000235763, ENSG00000235785, ENSG00000235808, ENSG00000235816, ENSG00000235876,
ENSG00000235910, ENSG00000235911, ENSG00000235912, ENSG00000235924, ENSG00000235944, ENSG00000235955, ENSG00000235957, ENSG00000235967, ENSG00000235988, ENSG00000236005, ENSG00000236008, ENSG00000236012, ENSG00000236015, ENSG00000236017, ENSG00000236018, ENSG00000236021, ENSG00000236060, ENSG00000236085, ENSG00000236099, ENSG00000236107, ENSG00000236115, ENSG00000236121, ENSG00000236136, ENSG00000236153, ENSG00000236172,
ENSG00000236182, ENSG00000236200, ENSG00000236208, ENSG00000236229, ENSG00000236244, ENSG00000236257, ENSG00000236269, ENSG00000236278, ENSG00000236281, ENSG00000236327, ENSG00000236333, ENSG00000236343, ENSG00000236349, ENSG00000236355, ENSG00000236388, ENSG00000236408, ENSG00000236420, ENSG00000236440, ENSG00000236442, ENSG00000236473, ENSG00000236480, ENSG00000236491, ENSG00000236493, ENSG00000236500, ENSG00000236504,
ENSG00000236514, ENSG00000236519, ENSG00000236533, ENSG00000236540, ENSG00000236555, ENSG00000236583, ENSG00000236596, ENSG00000236636, ENSG00000236638, ENSG00000236643, ENSG00000236698, ENSG00000236703, ENSG00000236713, ENSG00000236763, ENSG00000236773, ENSG00000236790, ENSG00000236811, ENSG00000236814, ENSG00000236818, ENSG00000236848, ENSG00000236857, ENSG00000236862, ENSG00000236869, ENSG00000236890, ENSG00000236894,
ENSG00000236928, ENSG00000236939, ENSG00000236957, ENSG00000236963, ENSG00000236969, ENSG00000236972, ENSG00000237004, ENSG00000237008, ENSG00000237021, ENSG00000237026, ENSG00000237039, ENSG00000237042, ENSG00000237053, ENSG00000237054, ENSG00000237077, ENSG00000237082, ENSG00000237099, ENSG00000237107, ENSG00000237126, ENSG00000237130, ENSG00000237138, ENSG00000237139, ENSG00000237141, ENSG00000237154, ENSG00000237166,
ENSG00000237212, ENSG00000237249, ENSG00000237263, ENSG00000237264, ENSG00000237268, ENSG00000237274, ENSG00000237276, ENSG00000237298, ENSG00000237301, ENSG00000237317, ENSG00000237323, ENSG00000237347, ENSG00000237352, ENSG00000237360, ENSG00000237379, ENSG00000237380, ENSG00000237398, ENSG00000237402, ENSG00000237419, ENSG00000237423, ENSG00000237436, ENSG00000237438, ENSG00000237451, ENSG00000237493, ENSG00000237499,
ENSG00000237517, ENSG00000237530, ENSG00000237540, ENSG00000237557, ENSG00000237580, ENSG00000237623, ENSG00000237637, ENSG00000237643, ENSG00000237646, ENSG00000237653, ENSG00000237659, ENSG00000237662, ENSG00000237669, ENSG00000237704, ENSG00000237719, ENSG00000237722, ENSG00000237740, ENSG00000237753, ENSG00000237784, ENSG00000237799, ENSG00000237804, ENSG00000237806, ENSG00000237821, ENSG00000237854, ENSG00000237861
